intrinsic apoptotic pathway
Mus musculus, Rat Genome Database Pathway Ontology annotations

The apoptotic pathway involving organelles, primarily the mitochondrion and endoplasmic reticulum (ER), and involving the pro- and anti-apoptotic members of the Bcl family of proteins, cytochrome C, formation of the apoptosome and activation of caspases.

Identifier: PW:0000104
Parent terms: is a apoptotic cell death pathway
Evidence codes: ISO sequence orthology; TAS traceable author statement

Genes annotated directly (30):
- Casp7 (caspase 7): ISO PMID:17082813
- Apaf1 (apoptotic peptidase activating factor 1): ISO PMID:18931364
- Fas (Fas cell surface death receptor): ISO PMID:17195944
- Bnip3l (BCL2/adenovirus E1B interacting protein 3-like): ISO PMID:19641503
- Bok (BCL2-related ovarian killer): ISO PMID:17322918; ISO PMID:9356461
- Bnip1 (BCL2/adenovirus E1B interacting protein 1): ISO PMID:12714334; ISO PMID:19641503
- Casp3 (caspase 3): TAS PMID:17082813; ISO PMID:17869439; ISO PMID:18090083; 2 more
- Bcl2l1 (BCL2-like 1): TAS PMID:15632274; ISO PMID:17322918; ISO PMID:18959742
- Bcl2a1d (B cell leukemia/lymphoma 2 related protein A1d): ISO PMID:17322918
- Bcl2a1b (B cell leukemia/lymphoma 2 related protein A1b): ISO PMID:17322918
- Bik (BCL2-interacting killer): ISO PMID:19641503
- Bbc3 (BCL2 binding component 3): ISO PMID:19095966; ISO PMID:19641503
- Cycs (cytochrome c, somatic): ISO PMID:18817839; ISO PMID:18931364
- Bcl2a1a (B cell leukemia/lymphoma 2 related protein A1a): ISO PMID:17322918
- Casp9 (caspase 9): TAS PMID:17082813; ISO PMID:17869439; ISO PMID:18090083; 2 more
- Bmf (BCL2 modifying factor): ISO PMID:19641503
- Pmaip1 (phorbol-12-myristate-13-acetate-induced protein 1): ISO PMID:18959742; ISO PMID:19641503
- Bcl2l2 (BCL2-like 2): ISO PMID:17322918; ISO PMID:18817839
- Bcl2l10 (Bcl2-like 10): ISO PMID:17322918
- Htra2 (HtrA serine peptidase 2): ISO PMID:16978742
- Hrk (harakiri, BCL2 interacting protein (contains only BH3 domain)): ISO PMID:10075695; ISO PMID:17428807; ISO PMID:19641503
- Bak1 (BCL2-antagonist/killer 1): ISO PMID:17322918; ISO PMID:18817839
- Xiap (X-linked inhibitor of apoptosis): ISO PMID:17869439
- Bcl2l11 (BCL2 like 11): ISO PMID:19641503
- Mcl1 (myeloid cell leukemia sequence 1): ISO PMID:17322918; ISO PMID:9356461
- Bnip3 (BCL2/adenovirus E1B interacting protein 3): ISO PMID:14972662; ISO PMID:19641503
- Bad (BCL2-associated agonist of cell death): TAS PMID:15632274; ISO PMID:19641503
- Bcl2 (B cell leukemia/lymphoma 2): TAS PMID:15632274; ISO PMID:17322918; ISO PMID:18931364; 1 more
- Bax (BCL2-associated X protein): TAS PMID:15632274; ISO PMID:17322918; ISO PMID:18817839; 2 more
- Bid (BH3 interacting domain death agonist): ISO PMID:18090083; ISO PMID:18931364; ISO PMID:19641503
